Organism: Bos taurus
Source: Gene Ontology annotations
Aspect: biological process
Evidence codes: ISS sequence or structural similarity

Genes annotated directly (1):
- SLC38A2 (solute carrier family 38 member 2): involved in, ISS

GO term: regulation of glutamate secretion, neurotransmission
Any process that modulates the frequency, rate or extent of glutamate secretion, neurotransmission.
Identifier: GO:1903294
Parent terms: is a regulation of glutamate secretion; is a regulation of neurotransmitter secretion; is a regulation of synaptic transmission, glutamatergic
Regulates: regulates glutamate secretion, neurotransmission
